# MYBL2 (MYB proto-oncogene like 2)

Organism: Homo sapiens
Source: ChEA3 tissue library, lung
Content: genes co-expressed with the factor in samples of this tissue

Co-expressed genes (300):
CDC45 KIFC1 E2F1 NCAPH CDCA5 NCAPD2 RAD54L PKMYT1 NCAPG2 KIF2C INCENP CHAF1A MCM2 ORC1 FOXM1 ZWINT TPX2 EXO1 HNRNPAB TEDC2 TCOF1 ASF1B ALYREF CDC20 MELK
LMNB2 MCM7 NCAPD3 UHRF1 PLK1 POC1A MCM10 POLD1 DTL MCM3 ESPL1 TIMELESS NUSAP1 PTBP1 CDC25A BUB1 FANCG KIF15 CCNA2 GTSE1 LIG1 RFC5 SPAG5 TK1 U2AF2
IQGAP3 TRAIP RACGAP1 CDK1 DNMT1 MCM4 RECQL4 CENPO PLK4 UBE2T WDHD1 BUB1B HROB CDC25C KIF22 UBE2S PRC1 RRM2 ATAD2 TRAP1 DEPDC1B NUCLEOLIN CSE1L NEMP1 TICRR
MRGBP CDT1 KREMEN2 MSH2 DHFR TRIM28 KIF18B SMPD4 NCAPG CDC6 SSRP1 SLC25A10 KIF4A CBX1 CDCA8 BLM PRIM1 FANCI EZH2 SNRPA CEP55 THOP1 MCIDAS E2F8 NDC1
FEN1 EIF5A KPNA2 RAD51AP1 KIF20A SLC5A6 VARS1 LAS1L TYMS NUP205 CIP2A NUF2 CDK2 RP11-22B23.1 NOC2L CKAP2L ERCC6L TRMT61A CLUH TUBG1 NOLC1 PARP2 NPM1 AHCY WDR62
HASPIN DCAF15 LMNB1 CENPH CDCA3 DYNC2I2 TTK FANCA PRPF19 CDCA2 XRCC3 SUPT16H CAD CCHCR1 SACK1D TMPO RAC3 MYO19 CLSPN TTI1 TCF19 HMMR NSUN2 HDGF BCL2L12
CKS1B CCT3 ANLN DEPDC1 CTPS1 MSH6 GAPDH ZMYND19 KIF23 CHTF18 RAD54B RAD18 PES1 POLA2 STIL DLGAP5 CCNB2 UNG TRIM37 DDX27 PELP1 IRAK1 BRME1 TROAP NONO
MYBBP1A PAICS CCDC137 CEP85 TONSL PPM1G DVL2 HJURP HNRNPM CCNF USP5 MKI67 DDX11 TACC3 NUP155 POLE SNRNP200 PCNA NOP2 UTP14A NDOR1 NUP188 ATAD3A NMT1 LIN9
MRPL12 XPO5 FBXO5 RP11-381E24.1 SMG5 NSD2 STIP1 RFC3 ARHGAP11A FKBP4 PSRC1 RRM1 CDC7 DSCC1 CTD-2318O12.1 RANGAP1 GSS H2AX SAE1 PAQR4 ERI3 SMIM45 EPOP DDIAS XRCC5
DIAPH3 TWNK DNAJC11 YBX1 TMEM201 PGAM5 NUP85 SGTA PRRC2A UBE2C SRRT EFTUD2 DHX37 AURKB MASTL PPP5C PPAN RFC4 PFDN6 SF3A2 BYSL SHMT1 RRP1B RCC1 CKAP2
CKAP5 CEP131 DBF4 GMPS MCM5 ELAC2 REXO4 IMPDH2 RFWD3 POLE2 QSOX2 SRSF1 DDX54 NPM3 FAF1 OLA1 UCK2 DDX46 TEDC1 MTHFD1 RRP9 DSN1 SART1 LARS2 WDR76
PDCD11 CPSF4 RBL1 PRMT1 DNAJC9 SLC25A13 DBF4B SHCBP1 TOMM40 SAPCD2 SHMT2 GPRIN1 DPH2 GTF2H4 KIF11 SPDL1 CCDC86 FBL NEIL3 SMARCB1 NAT10 CHCHD3 POLR2D DUS1L CCT4
